# basal ganglia calcification, idiopathic, 9, autosomal recessive

Organism: Homo sapiens
Source: GenCC gene-disease validity submissions

Genes (1):
- NAA60 (N-alpha-acetyltransferase 60, NatF catalytic subunit): moderate (autosomal recessive, Ambry Genetics); strong (autosomal recessive, PanelApp Australia) PMID:38480682

Identifier: MONDO:0968977
